Kcns2
Mus musculus, miEAA, miRTarBase mature

microRNAs (2):
- mmu-miR-181a-5p
- mmu-miR-9-5p
